daidzein
Homo sapiens, DSigDB

Evidence: ChEMBL activity

Targets (11):
- SMN1; SMN2: Potency 12589.3 nM; Potency 28183.8 nM; Potency 15848.9 nM
- ESR1 (estrogen receptor 1)
- CYP2C19 (cytochrome P450 family 2 subfamily C member 19): AC50 10000.0 nM; Potency 10000.0 nM
- HSD17B10 (hydroxysteroid 17-beta dehydrogenase 10): Potency 25118.9 nM; Potency 31622.8 nM
- NPC1 (NPC intracellular cholesterol transporter 1): Potency 9200.0 nM
- CYP2D6 (cytochrome P450 family 2 subfamily D member 6 (gene/pseudogene)): AC50 15848.9 nM; Potency 15848.9 nM
- RAB9A (RAB9A, member RAS oncogene family): Potency 10000.0 nM
- CYP2C9 (cytochrome P450 family 2 subfamily C member 9): Potency 6309.6 nM; AC50 6309.57 nM
- ATAD5 (ATPase family AAA domain containing 5): Potency 20587.8 nM
- TP53 (tumor protein p53): Potency 10000.0 nM
- CYP1A2 (cytochrome P450 family 1 subfamily A member 2): AC50 15848.9 nM
